Organism: Homo sapiens
Source: Enrichr library Reactome 2022
Set type: genes taking part in a curated pathway
Resource: https://reactome.org/download-data

Genes (51):
- PSMD7 (proteasome 26S subunit, non-ATPase 7)
- PSME1 (proteasome activator subunit 1)
- PSMD10 (proteasome 26S subunit, non-ATPase 10)
- PSMD6 (proteasome 26S subunit, non-ATPase 6)
- PSMB8 (proteasome 20S subunit beta 8)
- RPS27A (ribosomal protein S27a)
- PSMF1 (proteasome inhibitor subunit 1)
- SEM1 (SEM1 26S proteasome subunit)
- TP53 (tumor protein p53)
- PSMA4 (proteasome 20S subunit alpha 4)
- PSMA2 (proteasome 20S subunit alpha 2)
- PSMB2 (proteasome 20S subunit beta 2)
- PSMD8 (proteasome 26S subunit, non-ATPase 8)
- PSMD14 (proteasome 26S subunit, non-ATPase 14)
- PSME3 (proteasome activator subunit 3)
- PSMA7 (proteasome 20S subunit alpha 7)
- PSMB4 (proteasome 20S subunit beta 4)
- PSMA5 (proteasome 20S subunit alpha 5)
- PSMC4 (proteasome 26S subunit, ATPase 4)
- PSMD11 (proteasome 26S subunit, non-ATPase 11)
- UBB (ubiquitin B)
- PSMD5 (proteasome 26S subunit, non-ATPase 5)
- PSMB5 (proteasome 20S subunit beta 5)
- PSMD3 (proteasome 26S subunit, non-ATPase 3)
- PSMA6 (proteasome 20S subunit alpha 6)
- PSMC6 (proteasome 26S subunit, ATPase 6)
- PSMB6 (proteasome 20S subunit beta 6)
- PSMD13 (proteasome 26S subunit, non-ATPase 13)
- PSMC1 (proteasome 26S subunit, ATPase 1)
- PSMD2 (proteasome 26S subunit ubiquitin receptor, non-ATPase 2)
- PSMD9 (proteasome 26S subunit, non-ATPase 9)
- PSMA3 (proteasome 20S subunit alpha 3)
- PSMA1 (proteasome 20S subunit alpha 1)
- PSMB7 (proteasome 20S subunit beta 7)
- PSMD12 (proteasome 26S subunit, non-ATPase 12)
- PSME2 (proteasome activator subunit 2)
- PSMD4 (proteasome 26S subunit ubiquitin receptor, non-ATPase 4)
- UBA52 (ubiquitin A-52 residue ribosomal protein fusion product 1)
- PSMB1 (proteasome 20S subunit beta 1)
- PSMA8 (proteasome 20S subunit alpha 8)
- ATM (ATM serine/threonine kinase)
- PSMB3 (proteasome 20S subunit beta 3)
- PSME4 (proteasome activator subunit 4)
- PSMC3 (proteasome 26S subunit, ATPase 3)
- PSMB10 (proteasome 20S subunit beta 10)
- UBC (ubiquitin C)
- PSMB11 (proteasome subunit beta 11)
- PSMB9 (proteasome 20S subunit beta 9)
- CARD16 (caspase recruitment domain family member 16)
- PSMC2 (proteasome 26S subunit, ATPase 2)
- PSMC5 (proteasome 26S subunit, ATPase 5)

Gene list: Autodegradation Of E3 Ubiquitin Ligase COP1 R-HSA-349425
